# Glanzmann's thrombasthenia

Organism: Homo sapiens
Source: GenCC gene-disease validity submissions

Genes (2):
- ITGB3 (integrin subunit beta 3): supportive (autosomal recessive, Orphanet) PMID:21917754
- ITGA2B (integrin subunit alpha 2b): definitive (autosomal recessive, Ambry Genetics); supportive (autosomal recessive, Orphanet) PMID:21917754

Identifier: MONDO:0010119
